PMC6418038-Table 5.XLSX-DM promoters-DM Promoter Genes In Dataset DMPK
Homo sapiens, Enrichr library Rummagene kinases

Study: PMC6418038
Set type: gene sets mined from supplementary tables of open-access papers
Resource: https://rummagene.com/

Genes (82):
GSR, RP2, SLC5A5, HSP90AB3P, COL1A1, PARD6B, CYTH3, TPM1, PKMYT1, CRABP2, DLG2, KRT17, CWC25, ATP1B1, RND3, HSP90AB1, GJA1, EFNB2, CYB5A, MYLK, PTGER3, NHERF1, XPO1, NR4A1, RBM15,
KCND3, AARS1, SOCS1, GADD45A, NSDHL, KLF6, NCOA2, PTPN2, SMPDL3A, TLR2, TNNT1, DHCR7, PGLYRP1, SMAD6, CDK5, TESK1, CCNA1, EPO, ECHDC2, VHL, MYH7, PGRMC1, CXADR, PMP22, PSMB2,
SIAH2, CEMIP2, ANKS1B, INHA, ALCAM, GYG1, RARS1, KRT8, TXN, RGS18, CALB1, IP6K1, RAP1A, MYBL2, FOXO1, SGK1, TJP1, AP1G1, NRF1, TPD52L1, PRKCB, ABCA1, CACNA1G, NTN1, ABCB11,
LAMB2, FMOD, PLA2G4A, CKB, FGB, PPP1R3C, ALDH7A1
